Curated gene-disease associations, DisGeNET
Organism: Homo sapiens

INTELLECTUAL DEVELOPMENTAL DISORDER AND RETINITIS PIGMENTOSA: SCAPER
INTELLECTUAL DEVELOPMENTAL DISORDER WITH AUTISM AND SPEECH DELAY: TBR1
INTELLECTUAL DEVELOPMENTAL DISORDER WITH CARDIAC ARRHYTHMIA: GNB5
INTELLECTUAL DEVELOPMENTAL DISORDER WITH DYSMORPHIC FACIES AND BEHAVIORAL ABNORMALITIES: FBXO11
INTELLECTUAL DEVELOPMENTAL DISORDER WITH DYSMORPHIC FACIES AND PTOSIS: BRPF1
INTELLECTUAL DEVELOPMENTAL DISORDER WITH DYSMORPHIC FACIES, SEIZURES, AND DISTAL LIMB ANOMALIES: OTUD6B
INTELLECTUAL DEVELOPMENTAL DISORDER WITH GASTROINTESTINAL DIFFICULTIES AND HIGH PAIN THRESHOLD: PPM1D
INTELLECTUAL DEVELOPMENTAL DISORDER WITH HYPERTELORISM AND DISTINCTIVE FACIES: CCNK
INTELLECTUAL DEVELOPMENTAL DISORDER WITH MACROCEPHALY, SEIZURES, AND SPEECH DELAY: PAK1
INTELLECTUAL DEVELOPMENTAL DISORDER WITH NEUROPSYCHIATRIC FEATURES: SLC45A1
INTELLECTUAL DEVELOPMENTAL DISORDER WITH OR WITHOUT EPILEPSY OR CEREBELLAR ATAXIA: RORA
INTELLECTUAL DEVELOPMENTAL DISORDER WITH PERSISTENCE OF FETAL HEMOGLOBIN: BCL11A
INTELLECTUAL DEVELOPMENTAL DISORDER WITH SPEECH DELAY, DYSMORPHIC FACIES, AND T-CELL ABNORMALITIES: BCL11B
INTELLECTUAL DEVELOPMENTAL DISORDER, AUTOSOMAL RECESSIVE 67: EIF3F
INTELLECTUAL DEVELOPMENTAL DISORDER, AUTOSOMAL RECESSIVE 68: TRMT1
INTERLEUKIN 1 RECEPTOR ANTAGONIST DEFICIENCY: IL1RN
INTERSTITIAL LUNG AND LIVER DISEASE: MARS1
INTERSTITIAL LUNG DISEASE, NEPHROTIC SYNDROME, AND EPIDERMOLYSIS BULLOSA, CONGENITAL: ITGA3
INTERSTITIAL NEPHRITIS, KARYOMEGALIC: FAN1
INVASIVE PNEUMOCOCCAL DISEASE, RECURRENT ISOLATED, 2 (disorder): IKBKG
IRAK4 Deficiency: IRAK4
IRIDOGONIODYSGENESIS, TYPE 1 (disorder): FOXC1
IRIDOGONIODYSGENESIS, TYPE 2: PITX2
IRIS HYPOPLASIA WITH GLAUCOMA: FOXC1
ISOLATED GROWTH HORMONE DEFICIENCY, TYPE IV: GHRHR
ISOLATED GROWTH HORMONE DEFICIENCY, TYPE V: RNPC3, GH1
ITK Deficiency: ITK
Ichthyosiform Erythroderma, Congenital: PNPLA1
Ichthyosis Bullosa of Siemens: KRT2
Ichthyosis Vulgaris: FLG
Ichthyosis follicularis atrichia photophobia syndrome: MBTPS2
Ichthyosis hystrix of Curth-Macklin: KRT1
Ichthyosis hystrix, Curth Macklin type: KRT1
Ichthyosis linearis circumflexa: SPINK5, ST14
Ichthyosis with hypotrichosis, autosomal recessive: ST14
Ichthyosis, Cyclic, with Epidermolytic Hyperkeratosis: KRT10, KRT1
Ichthyosis, Nonlamellar and Nonerythrodermic, Congenital, Autosomal Recessive: CYP4F22
Ichthyosis, X-Linked: STS
Icterus Gravis Neonatorum: NR1I2
Ideational Apraxia: BCL11A, FOXP2
